Thlaspi arvense: curated Gene Ontology annotations
Source: UniProt-GOA
Evidence codes: IDA direct assay

glucosinolate metabolic process (biological process, GO:0019760)
- TFP (N-(sulfonatooxy)prop-2-enimidothioate sulfolyase): involved in, IDA PMID:26260516

identical protein binding (molecular function, GO:0042802)
- TFP: enables, IDA PMID:26260516

protein homodimerization activity (molecular function, GO:0042803)
- TFP: enables, IDA PMID:26260516
